miRNA-regulated in CD4+ T cells
Homo sapiens, Enrichr library Enrichr Users Contributed Lists 2020

Set type: gene lists contributed by users
Resource: https://maayanlab.cloud/Enrichr

Genes (27):
ADAM9, ATXN1, BMPR2, CDK6, EGLN3, ELK3, FNDC3A, FURIN, HLF, IKZF4, ITGB8, KIF23, KLF12, MAP3K5, MYO1D, PBX3, PTH, PTPN3, PTPN4, RAB11FIP1, RACGAP1, RNF128, RPS6KA5, SNX9, STAT3,
TNFSF11, TRPS1
